# Mesenchymal stem cell, Anterior cruciate ligament

Organism: Homo sapiens
Source: CellMarker 2.0
Tissue: Anterior cruciate ligament
Condition: normal

Marker genes (4):
- CD44 (CD44 molecule (IN blood group)): experiment (PMID 26227919)
- ITGB1 (integrin subunit beta 1): reported as CD29; experiment (PMID 26227919)
- THY1 (Thy-1 cell surface antigen): reported as CD90; experiment (PMID 26227919)
- ENG (endoglin): experiment (PMID 26227919)

Cell Ontology: CL:0000134
Papers: Mesenchymal stem cells reside in anterior cruciate ligament remnants in situ. International orthopaedics 2015 (PMID 26227919)
